RBKS (Homo sapiens): relations recorded in MSigDB transcription factor motif sets

RBKS has its expression controlled by ATF1; ATF2; ATF3; CREB1; ETS2; FOXA1; HNF4A; JUN; LEF1; NKX2-1; NR2F2; PPARA; SP1; TCF3; TFCP2; ZBTB14.